Organism: Homo sapiens
Source: Harmonizome dataset NURSA Protein Complexes
Set type: protein complex
Association: protein-protein complex associations by identification of protein in complex recovered using IP-MS
Measurement: protein complex by immuno-precipitation followed by mass spectrometry

Genes (57):
- ACTG2 (actin gamma 2, smooth muscle)
- ALDOA (aldolase, fructose-bisphosphate A)
- B3GLCT (beta 3-glucosyltransferase)
- CCT2 (chaperonin containing TCP1 subunit 2)
- CLTC (clathrin heavy chain)
- DARS1 (aspartyl-tRNA synthetase 1)
- DCD (dermcidin)
- DDB1 (damage specific DNA binding protein 1)
- DDX17 (DEAD-box helicase 17)
- DMXL1 (Dmx like 1)
- DSG1 (desmoglein 1)
- DSP (desmoplakin)
- FHL3 (four and a half LIM domains 3)
- FLNA (filamin A)
- GAPDH (glyceraldehyde-3-phosphate dehydrogenase)
- GCN1 (GCN1 activator of EIF2AK4)
- H2AC7 (H2A clustered histone 7)
- HSD17B4 (hydroxysteroid 17-beta dehydrogenase 4)
- HSP90AA1 (heat shock protein 90 alpha family class A member 1)
- HSP90AB1 (heat shock protein 90 alpha family class B member 1)
- HSPA1B (heat shock protein family A (Hsp70) member 1B)
- HSPA1L (heat shock protein family A (Hsp70) member 1 like)
- HSPA2 (heat shock protein family A (Hsp70) member 2)
- HSPA5 (heat shock protein family A (Hsp70) member 5)
- HSPA6 (heat shock protein family A (Hsp70) member 6)
- HSPA8 (heat shock protein family A (Hsp70) member 8)
- HSPB1 (heat shock protein family B (small) member 1)
- IGFBP3 (insulin like growth factor binding protein 3)
- JAKMIP1 (janus kinase and microtubule interacting protein 1)
- KMT5A (lysine methyltransferase 5A)
- LMNA (lamin A/C)
- LYZ (lysozyme)
- MAD1L1 (mitotic arrest deficient 1 like 1)
- MYO15A (myosin XVA)
- PARP1 (poly(ADP-ribose) polymerase 1)
- PIP (prolactin induced protein)
- PRKDC (protein kinase, DNA-activated, catalytic subunit)
- PTBP2 (polypyrimidine tract binding protein 2)
- RAB11A (RAB11A, member RAS oncogene family)
- RUVBL2 (RuvB like AAA ATPase 2)
- SEPTIN9 (septin 9)
- SMARCC2 (SWI/SNF related BAF chromatin remodeling complex subunit C2)
- SPOCK3 (SPARC (osteonectin), cwcv and kazal like domains proteoglycan 3)
- SYT8 (synaptotagmin 8)
- TOP2A (DNA topoisomerase II alpha)
- TPI1 (triosephosphate isomerase 1)
- TUBA1C (tubulin alpha 1c)
- TUBA3E (tubulin alpha 3e)
- TUBB (tubulin beta class I)
- TUBB2A (tubulin beta 2A class IIa)
- TUBB4B (tubulin beta 4B class IVb)
- TUBB6 (tubulin beta 6 class V)
- UBQLN4 (ubiquilin 4)
- VIM (vimentin)
- XRCC4 (X-ray repair cross complementing 4)
- XRCC5 (X-ray repair cross complementing 5)
- XRCC6 (X-ray repair cross complementing 6)

Gene set: BL1124 (RNF41)
